# GO0016747 transferase activity transferring acyl groups other than amino acyl groups

Organism: Homo sapiens
Source: miEAA, miRWalk GO mature

microRNAs (3):
hsa-miR-484 hsa-miR-19b-3p hsa-miR-615-3p
